Set: Cyclic neutropenia
Species: Homo sapiens
Database: Enrichr library Rare Diseases GeneRIF ARCHS4 Predictions
Set type: genes associated with a disease
Resource: https://www.ncbi.nlm.nih.gov/gene/about-generif

Genes (200):
ABCA7, ABTB1, AC018755.18, ADAM8, ADGRE5, ADGRG3, AKNA, ALOX5, AMPD2, ANKRD13D, ANXA11, AP5B1, APBB1IP, APOBR, ARAF, ARAP1, ARHGAP25, ARHGAP27, ARHGAP30, ARHGAP4, ARHGAP45, ARHGAP9, ARHGEF1, ARRB2, ARSA,
ATG16L2, ATP2A3, C11orf21, C5AR1, CCDC69, CCDC88B, CCR3, CDC42SE1, CEACAM3, CFP, CNPY3, CORO1A, CORO7, CSF2RB, CSK, CTDSP1, CXCR1, CXCR2, CYBA, CYBC1, CYTH1, CYTH4, DCAF15, DEF6, DENND1C,
DENND3, DENND4B, DGKZ, DNM2, DOK3, DPEP2, DYSF, EFHD2, EHBP1L1, EML3, EVI2B, FAM157A, FAM78A, FES, FGD3, FGR, FKBP8, FMNL1, FPR1, FPR2, FRAT1, FUT7, GLT1D1, GMIP, GNAI2,
GPSM3, GRK2, GRK6, HCK, HCLS1, HK3, HLA-A, HLA-B, HLA-C, HLA-E, HRH2, HSH2D, ICAM3, IFITM2, IL17RA, IL6R, INPP5D, ITGAX, LAPTM5, LILRA1, LILRA2, LILRA6, LILRB3, LRCH4, LRRC25,
LSP1, MAP3K11, MAP3K3, MAPKAPK3, MED25, MMP25, MOB3A, MPO, MSRB1, MYO1F, MYO1G, MYO9B, NADK, NBEAL2, NCF1, NCF1B, NCF1C, NCF2, NCF4, NFAM1, NLRC5, OSCAR, OXER1, P2RY13, PARVG,
PBX2, PIK3CD, PIK3R5, PLCB2, PPM1F, PPM1M, PPP1R18, PPP6R1, PRAM1, PRKCD, PRMT2IP, PROK2, PSD4, PSTPIP1, PTAFR, PTPN6, R3HDM4, RAB44, RAC2, RARA, RASAL3, RASGRP2, RASGRP4, RASSF5, RELT,
RGS14, RHOG, RIN3, RNF166, RP11-206L10.2, RP4-669L17.8, RPS6KA1, RXRA, S1PR4, SAP25, SECTM1, SELPLG, SH3BP1, SHKBP1, SIGLEC14, SIGLEC5, SIPA1, SIRPB1, SIRPB2, SLC12A9, SMAP2, SPI1, STAT5B, STAT6, STK40,
STXBP2, SUN2, TCIRG1, TFEB, THEMIS2, TLR9, TMC6, TMC8, TMEM71, TNFRSF10C, TNFRSF14, TRAPPC14, TREML2, TYK2, UNC13D, VASP, VSIR, WAS, WDTC1, WIPF1, XPO6, YPEL3, ZDHHC18, ZNF865, ZYX
